Pectobacterium atrosepticum: curated Gene Ontology annotations
Source: UniProt-GOA
Evidence codes: IDA direct assay; IMP mutant phenotype; IPI physical interaction

RNA binding (molecular function, GO:0003723)
- toxN (Endoribonuclease ToxN): enables, IDA PMID:23267117

RNA endonuclease activity (molecular function, GO:0004521)
- toxN: enables, IDA PMID:23267117

identical protein binding (molecular function, GO:0042802)
- toxN: enables, IPI with UniProtKB:B8X8Z0 PMID:21240270

defense response to virus (biological process, GO:0051607)
- toxN: involved in, IDA PMID:19124776

negative regulation of DNA-templated transcription (biological process, GO:0045892)
- toxN: involved in, IDA PMID:19633081

plasmid maintenance (biological process, GO:0006276)
- toxN: involved in, IMP PMID:23267117
